Relations of Homo sapiens FAM222B in curated interaction databases, through Pathway Commons

FAM222B interacts with ACTMAP (IntAct/BioGRID) [PMID 32296183]; AKAP8L (IntAct) [PMID 32296183]; ANKRD10 (IntAct/BioGRID) [PMID 32296183]; BAG4 (IntAct/BioGRID) [PMID 32296183]; BANP (IntAct/BioGRID) [PMID 32296183]; BPIFA1 (IntAct/BioGRID) [PMID 32296183]; C10orf55 (IntAct/BioGRID) [PMID 32296183]; CDCA4 (IntAct/BioGRID) [PMID 32296183]; CNFN (IntAct/BioGRID) [PMID 32296183]; CYSRT1 (IntAct) [PMID 32296183]; DDX39A (BioGRID) [PMID 32393512]; EIF3F (IntAct) [PMID 32296183]; FAM168B (IntAct/BioGRID) [PMID 32296183]; FHL3 (IntAct/BioGRID) [PMID 32296183]; FOSB (IntAct/BioGRID) [PMID 32296183]; HYI (BioGRID) [PMID 32296183]; INTS11 (IntAct/BioGRID) [PMID 32296183]; KRTAP11-1 (IntAct/BioGRID) [PMID 32296183]; KRTAP26-1 (IntAct/BioGRID) [PMID 32296183]; KRTAP3-1 (IntAct/BioGRID) [PMID 32296183]; LRRC61 (IntAct/BioGRID) [PMID 32296183]; NLK (IntAct/BioGRID) [PMID 23602568, 33961781]; NUP35 (BioGRID) [PMID 32344865]; OIP5 (IntAct/BioGRID) [PMID 32296183]; PDLIM4 (IntAct/BioGRID) [PMID 32296183].
FAM222B interacts with PFDN5 (IntAct/BioGRID) [PMID 32296183]; PLA2G10 (IntAct/BioGRID) [PMID 32296183]; PRR20A (BioGRID) [PMID 32296183]; PRR20B (BioGRID) [PMID 32296183]; PRR20C (BioGRID) [PMID 32296183]; PRR20D (IntAct/BioGRID) [PMID 32296183]; PRR20E (BioGRID) [PMID 32296183]; RIGI (BioGRID) [PMID 32513696]; RUNX1 (IntAct/BioGRID) [PMID 32296183]; SMUG1 (IntAct) [PMID 32296183]; SOHLH1 (IntAct/BioGRID) [PMID 32296183]; SPAG8 (IntAct) [PMID 32296183]; TRIP6 (IntAct/BioGRID) [PMID 32296183]; TSC1 (IntAct/BioGRID) [PMID 32296183]; TTLL12 (IntAct/BioGRID) [PMID 32296183]; UBQLN2 (IntAct/BioGRID) [PMID 32296183, 33277362]; UFSP1 (IntAct/BioGRID) [PMID 32296183]; WWOX (IntAct/BioGRID) [PMID 32296183]; ZMYND12 (IntAct/BioGRID) [PMID 32296183].